rRNA binding
Rattus norvegicus, Gene Ontology annotations

Binding to a ribosomal RNA.

Identifier: GO:0019843
Parent terms: is a RNA binding
Child terms with annotated genes: 5S rRNA binding (15); rRNA primary transcript binding (5); large ribosomal subunit rRNA binding (25); small ribosomal subunit rRNA binding (7); 5.8S rRNA binding (7)
Aspect: molecular function
Evidence codes: IBA biological aspect of ancestor; IDA direct assay; IEA electronic annotation; ISO sequence orthology; ISS sequence or structural similarity

Genes annotated directly (10):
- Npm1 (nucleophosmin 1): enables, ISO
- Fastkd5 (FAST kinase domains 5): enables, ISO
- Rnasel (ribonuclease L): enables, IDA PMID:8469023
- Fastkd2 (FAST kinase domains 2): enables, ISS; ISO
- Eral1 (Era-like 12S mitochondrial rRNA chaperone 1): enables, ISS; IBA; ISO
- Nol12 (nucleolar protein 12): enables, IDA PMID:16430885; IBA
- Ddx21 (DExD-box helicase 21): enables, ISS; IEA; ISO
- Eri1 (exoribonuclease 1): enables, ISS; ISO
- Rcc1l (RCC1 like): enables, ISO
- Ngrn (neugrin, neurite outgrowth associated): enables, ISS; ISO

Genes annotated directly: enables, IEA (17):
Rpl23al1, Rpl23al7, Ppan, Brix1, Rpl23al6, Ptcd1, Rpl23a, LOC103690796, Mrps6, Imp3, Rpl9, Imp4, AABR07026048.1, Rpf1, Mrpl20, Rpl23al9, Rpf2

Genes annotated directly: enables, IEA; ISO (8):
Rbfa, Ptcd3, Taco1, Ddx28, Gtpbp10, Sbds, Mrps27, Mterf4

Genes annotated directly: enables, IBA (4):
Mrps7, Utp25, Emg1, Rps5

Genes annotated directly: enables, IEA; IBA (4):
Rps9l1, Mrpl16, Rps9, LOC120097492

Further genes annotated to more specific terms (45):
- Mrps18c (mitochondrial ribosomal protein S18C)
- Rpl6 (ribosomal protein L6)
- Nsun4 (NOP2/Sun RNA methyltransferase 4)
- Cavin1 (caveolae associated protein 1)
- Rpl4 (ribosomal protein L4)
- Rplp0l1 (ribosomal protein lateral stalk subunit P0 like 1)
- Rrs1 (regulator of ribosome synthesis 1)
- Map3k20 (mitogen-activated protein kinase kinase kinase 20)
- Mtg2 (mitochondrial ribosome-associated GTPase 2)
- Hmgb1 (high mobility group box 1)
- Lipe (lipase E, hormone sensitive type)
- Rpl37a (ribosomal protein L37A)
- Rpl5 (ribosomal protein L5)
- Bop1 (BOP1 ribosomal biogenesis factor)
- Pes1 (pescadillo ribosomal biogenesis factor 1)
- Mdm2 (MDM2 proto-oncogene)
- LOC108350588 (60S ribosomal protein L23-like)
- Gtf3a (general transcription factor III A)
- Rps13 (ribosomal protein S13)
- Mrpl11 (mitochondrial ribosomal protein L11)
- Rpl17 (ribosomal protein L17)
- Rpl12 (ribosomal protein L12)
- Mrps18a (mitochondrial ribosomal protein S18A)
- Rplp0 (ribosomal protein lateral stalk subunit P0)
- Eef2 (eukaryotic translation elongation factor 2)
- Nop53 (NOP53 ribosome biogenesis factor)
- Ddx55 (DEAD-box helicase 55)
- Rpl3 (ribosomal protein L3)
- Rpl11 (ribosomal protein L11)
- Cirbp (cold inducible RNA binding protein)
- Rps3l1 (ribosomal protein S3 like 1)
- Rpl23 (ribosomal protein L23)
- Rpl8 (ribosomal protein L8)
- Rpusd4 (RNA pseudouridine synthase D4)
- Rpl7 (ribosomal protein L7)
- Rpl12l2 (ribosomal protein L12 like 2)
- Nucleolin (nucleolin multifunctional protein)
- Rps3 (ribosomal protein S3)
- LOC102555453 (60S ribosomal protein L12-like)
- Mrpl18 (mitochondrial ribosomal protein L18)
- LOC120095270 (60S ribosomal protein L12-like)
- LOC100359613 (60S ribosomal protein L12-like)
- Rpl19 (ribosomal protein L19)
- Tst (thiosulfate sulfurtransferase)
- Rpl5l1 (ribosomal protein L5-like 1)
